Organism: Danio rerio
Source: Alliance of Genome Resources disease annotations
Evidence codes: IEA electronic annotation

Associated genes (1):
- sgcd (sarcoglycan, delta (dystrophin-associated glycoprotein)): implicated via orthology, IEA based on SGCD (Hsa), Sgcd (Mmu)

Disease: dilated cardiomyopathy 1L
A dilated cardiomyopathy that has material basis in mutations in the SGCD gene on chromosome 5q33.2-q33.3.
Identifier: DOID:0110436
Synonyms: CMD1L
Parent terms: is a monogenic disease; is a dilated cardiomyopathy
